PPEF1
Homo sapiens, miEAA, miRTarBase mature

microRNAs (10):
- hsa-miR-3191-5p
- hsa-miR-5089-3p
- hsa-miR-6809-3p
- hsa-miR-4686
- hsa-miR-6833-3p
- hsa-miR-888-3p
- hsa-miR-4768-5p
- hsa-miR-627-3p
- hsa-miR-6728-3p
- hsa-miR-3140-3p
